Organism: Bos taurus
Source: Gene Ontology annotations
Aspect: molecular function
Evidence codes: IBA biological aspect of ancestor; IEA electronic annotation; ISS sequence or structural similarity

Genes annotated directly (2):
- NUDT14 (nudix hydrolase 14): enables, ISS; ISS (has input UDP-alpha-D-glucose(2-)); IBA; IEA
- NUDT22 (nudix hydrolase 22): enables, ISS; ISS (has input UDP-alpha-D-glucose(2-); has input UDP-alpha-D-galactose(2-))

GO term: UDP-sugar diphosphatase activity
Catalysis of the reaction: UDP-sugar + H2O = UMP + sugar 1-phosphate.
Identifier: GO:0008768
Parent terms: is a pyrophosphatase activity
